Organism: Homo sapiens
Source: Harmonizome dataset GO Biological Process Annotations 2015 (part 1 of 2)
Set type: biological process

Genes (3865):
LONP1, SOX18, BMP8A, FNIP2, ACVR2B, ZSCAN9, SP1, MYRF, SMARCA1, AATF, THAP7, PHTF2, ZNF223, RNF4, ZNF75A, ACP5, MID1IP1, ZFP62, SP110, POLR2A, SAP130, ZNF708, ONECUT2, ZNF616, HYAL2,
TLX2, SORBS1, ETF1, GCLC, PAX8, USP9Y, NFIC, VIPR2, SYNCRIP, ZNF285, ELP4, SOD1, PLK1, MTG1, UFL1, CDC5L, ZNF564, CRTC2, PXYLP1, GAS6, S100A9, MED9, PIK3R1, PAK6, SRA1,
KRABD2, HEY2, RCAN1, MAP2K5, NPAS3, ZNF266, COMMD2, ZNF577, ZNF816, LBX1, TBK1, TNNI2, TADA2B, AFF4, ZNF33B, RBM4B, ZNF615, MRTFA, EIF4EBP1, CIRBP, RGS14, HLX, ELP2, ZNF71, ZNF676,
RCOR3, ZNF561, WNT5A, SMURF2, HSF4, ZNF668, CUX2, BCL6, SS18L1, CDKN2B, CD276, PHOX2A, ATF5, ELAVL2, WBP2, CIAO3, ZNF286B, RREB1, BRF2, FGF4, DAZL, ZXDA, ZNF664, ZNF727, WT1,
ZNF396, BBS7, NEDD4L, YEATS4, ZHX1, IGF1, HEATR1, ZNF423, CBFA2T2, GRM2, MTG2, LZTS1, GTF2E1, DAZ1, PPARD, MAML2, HSP90AB1, PELI1, ZNF519, CD34, GSK3A, ZNF654, PHF19, DSG4, HOXC9,
EIF5A2, RUNX1, UQCC2, ZNF134, GRM3, STAT3, AKAP6, ZNF2, NIBAN1, CCL20, ARNT2, EIF4G2, MAX, ELANE, CARF, AP2A1, ZNF547, TTF2, WNT8A, ADM, FGFR4, ZNF652, NRG1, CCNE1, ASXL1,
PLAGL2, RFX2, TLR8, INO80B, POLR2L, BHLHA15, UTP4, NRARP, FRYL, ESCO2, TRERF1, PCGF3, CKAP2, HSF1, MTPN, NCK1, ZSCAN16, HMGN5, LDB2, ZBTB21, CDK5RAP3, MEIS1, IL5, NPAT, HSPB1,
NFKB2, EVX1, CAMK1D, MKNK2, RPS9, ZNF836, ITGA8, TP53INP1, ITGB1BP1, SMC3, MC4R, HOXC13, BARX1, NOS1, ABHD14B, CLTC, ZNF268, CCDC88A, ZFAT, ZNF658, DDIT3, GABBR2, MTNR1A, RBM15B, RITA1,
DMRT1, ZNF117, NTF3, KLF8, VARS2, TRIP13, MED31, PRKAG2, RLN2, MAP2K4, IL1A, HOXB8, CITED1, PAOX, SIGIRR, GRHL3, ZNF771, HOXC12, ZBTB16, VGLL1, GHRL, SPI1, ERC1, L3MBTL1, RASD1,
ABCA1, INSIG2, ALX1, ZNF205, ZNF211, CSDC2, ZNF891, HMGB3, ATXN7, ANKAR, ZNF606, PRKAA2, ZNF286A, ZNF432, DCANP1, EIF2S1, TCF24, TEFM, LIN54, ZC3H8, BZW1, PARP14, SAP30, RNF6, IFT74,
MC5R, NCOR1, NIPBL, KMT2E, HOXC4, NLRP3, MORF4L1, VGLL2, NACC2, CBX6, ZNF780A, FOXS1, SOX17, ZNF280B, IFNA7, PHF10, NPY2R, NR2E1, SET, SNAPC4, YWHAQ, PPARGC1A, AVP, FOXN2, VSX1,
SUPT3H, DACH1, KAT2A, ST18, TBX21, STOML2, APOB, CTDNEP1, ZNF517, ZMYND15, ZNF541, THRAP3, MDFIC, UBN1, PADI6, ADRB1, BCORL1, EIF4E3, NOS2, SRF, TAF1L, MLXIPL, BAZ1B, UBA52, ATF6,
PKD1, CC2D1A, ITGB3, PRRX2, ZNF511, RBM3, LEFTY1, ZNF746, PTEN, DBF4B, TRIM13, PIDD1, CPEB1, TNRC6C, FIZ1, CYP17A1, AIP, FKTN, HGF, BRIP1, NOTCH1, SAMD8, INPP5K, C14orf39, TOP2A,
BCL6B, PDLIM1, UBE2D3, KANK1, UTS2, RAPGEF2, KDM6B, ZNF8, EIF3F, DIO2, OTX2, HES2, CACYBP, NFATC2IP, TGIF1, TCFL5, CNOT10, LHX5, MIER1, SEC14L2, RXRA, ZNF394, RFX6, USP2, FOXD4L5,
MAST2, POMC, RIOX2, EIF4EBP2, PDP2, STK16, ZNF649, TCEA2, CCR2, PTCH1, PARP10, ZBTB43, ZNF775, BMP15, SUPT6H, MALSU1, ZNF726, BRMS1L, HRH4, ZNF382, MPV17L, CDK11A, FABP3, SP140, ADCYAP1R1,
TRIM31, PRMT3, TNRC6B, CENPU, NOD1, MNT, SNAPC2, ZNF248, ZNF555, APEX1, DRD1, CDKN2A, HIC2, GSK3B, NFIL3, DDX39B, RECQL5, EFCAB6, EID2, ICAM1, CXCL10, BMP3, VARS1, RBMXL1, GTF2H5,
PYCARD, PYGO1, ZNF835, MED25, SETD1B, SELENOS, ZNF879, PHTF1, COMMD7, EIF1, TAF1A, AVPR2, HNF4A, MECOM, PRDM5, ZNF431, FOXC1, ELAVL1, NFATC3, IFNA21, HSBP1, SPHK1, LANCL2, ZNF667, FERD3L,
ARX, CIDEA, GSC, ING1, S100A12, TBPL2, ZNF860, PDGFRA, ZNF703, SMAD7, SMAD9, GDF7, FOXO1, EIF2A, BRD2, MOSPD1, SCAI, GRIN1, FOXD1, KRT17, ZNF813, PPP1CB, ZNF660, UCN, FXR1,
EIF3C, ZNF579, TSPYL2, ZNF439, ZNF281, NANOS2, ASS1, KLF1, ELK4, RAD54L2, KAT5, GSX1, SMARCE1, RPS27A, TP73, ZNF148, GNAI2, FLI1, CTCF, PML, DMRTA2, PDPK1, RBCK1, MXI1, LITAF,
TAF13, ZNF222, TAF2, ID1, EIF5A, ZNF502, RWDD3, SCARB1, STAT2, HBEGF, CDK13, NR1I2, ETV6, TFAP2E, ZBTB25, AXIN1, LMX1B, ARHGAP35, PA2G4, ZNF486, MTA1, KLF10, ZNF548, CAPRIN1, ZNF354C,
PSIP1, PATZ1, BCL11A, ZNF566, TCF7L1, ETV4, ZFP14, REL, BLOC1S2, SOX14, NOS1AP, MAZ, OSR1, ZNF559, KHDRBS1, NKX2-5, OGFOD1, TSHR, NR2F2, CNOT6, BRWD1, ARID3C, FOXL1, DDX25, HCRT,
IGF2BP3, FOXD4L3, CBX1, ZBTB33, USP47, NR5A1, RNF187, ZNF230, ATXN3L, IFNK, TCF7, PID1, RBPMS, RTF1, IRF3, ZSCAN18, ZNF648, BATF3, GDNF, TBX2, FOSB, STAT4, ZNF383, ZNF304, PIF1,
NKX3-1, HESX1, IL17A, LHX6, PIWIL4, HSPH1, MYB, NTRK2, KDM1B, PRDM14, HDAC5, LAG3, FBXW11, RPAP2, PNRC1, LOXL2, RAMP3, RIPK2, CRK, CC2D1B, CAVIN1, TLR1, CTNNB1, TSC22D3, SRRT,
IKZF4, SERTAD3, ATP1A1, DENND4A, DMRT2, DEPDC1, ESRRA, NFRKB, ZNF483, AGTR2, GHRHR, PAX7, KRABD4, RNF111, TAF11, ACD, IRX6, PCBD1, ZNF433, TET3, FOXD4L1, TBX18, TMEM100, HSPA8, TRAPPC2,
ZBTB48, YY2, LHX8, RGMA, ZSCAN21, FOXE3, ZNF829, ZNF513, HRG, ZNF7, CHP1, BCL2, FOS, TNIP1, RPS27L, GABPB2, KMT2B, ZNF195, PTTG1, GUCA2A, BSX, ZNF16, ZNF679, SREBF1, SMAD1,
GTF2IRD2B, EIF2AK1, EBF2, IKZF1, PAIP1, SOX9, BAZ2A, SLC9A1, ZNF234, PPP1R3F, GATA6, ZNF92, ZNF407, CTR9, MBD2, ZNF549, ANKRD49, ZNF778, ZSCAN5A, MED23, IFNA8, TMEM59, LHX3, FGF1, PITX1,
IFNA6, MDM4, RANBP2, CALR, CD40, FOXR2, RBBP4, PIWIL1, SIRT1, POFUT1, PLSCR1, HOXB5, IRX5, PRKAA1, CHD1, ZFPL1, SIM2, PDCD4, ARPP19, FOXK1, TLR3, ZNF670, TAF12, CLOCK, HBB,
MAP2K6, ZNF358, ZIC3, ANKRD17, ZKSCAN3, ELK3, NOTO, ZNF335, CRY1, IFI27, MIDEAS, SOD2, ZNF627, TCEANC, ZCCHC12, GPR65, CSF3, TFDP1, FGFR1, THOC1, TRIM40, ZNF581, WFS1, ILKAP, RFX8,
HOXC11, ARF4, ZMYM2, ZNF136, BHLHE23, YBX2, BCL3, ZNF93, PUM2, MAPK8, ZNF484, SCGB1A1, RBM39, KDM7A, PRDM9, HSF2, PLA2G1B, SFPQ, ZNF844, MLLT6, PUM3, ZNF451, ILF3, IFNE, C1QTNF12,
MALT1, TCF19, GCM2, OTX1, ZNF653, SCAND1, RPS6KB2, CAV1, IGSF1, GHSR, EPO, FGF2, SACK1G, GTF2F2, MED1, CAMTA2, NEUROD6, ABLIM3, PAWR, KLF5, TAGLN3, COPS2, TXNIP, HAS3, TCF21,
ALKBH4, KLF15, ZSCAN10, YAP1, TRIP4, ERBB2, MSX2, ZNF516, DDAH1, RPL13A, HOXA1, EIF5, BRD3, SNAI3, OGT, CAP1, EIF1B, BACE2, ZXDB, SOX10, RAB7B, GALR3, CTBP1, L3MBTL2, GNL3,
SFRP5, NODAL, KMT2D, MMS19, ZNF728, AJUBA, TMF1, ZFP1, IFNB1, PGGT1B, ESCO1, PRKCH, LRPPRC, GATAD2B, PEG3, UBE2D1, TFDP3, FADS1, NFXL1, BARHL1, JUND, NELFB, FGF19, MYCN, RACK1,
SFRP4, MAP3K13, BRD8, BOLL, HMX3, RBFOX2, ZNF774, SRP9, ZNF83, LARP6, CRLF3, RPS6KB1, TFB1M, PCGF6, MEPCE, EIF2B1, SLC35B4, PHIP, ZNF107, NR1D2, PDK2, ZNF283, FECH, CREB5, VDR,
NAMPT, ZNF302, WAC, CARD14, CFLAR, FOXP2, HDAC10, WWP2, CIITA, NFE2L1, ZFP69, CBX7, RCOR1, GTF2IRD2, ZFX, POR, FXR2, XCL1, CRIPTO, HAX1, PDGFRB, CNOT9, TRMT6, RPRD1A, CD4,
EGF, ZNF146, KEAP1, RPS6KA6, EZH1, RPL6, DVL1, KLF3, TAB2, ERN1, HOXC8, ZNF253, HOXB13, CRTC3, YY1, USP15, CCDC62, MYF6, GCG, SORBS3, PRMT6, ZNF19, PAX9, EDRF1, NFIB,
TP53INP2, TBX22, KITLG, ZFP64, NDP, BEND6, ZNF697, ESX1, GUCA1A, ZFY, TNRC18, ZNF551, TNFRSF4, SLC26A3, ZBTB20, CDX2, FOXN1, ZNF480, TET2, TNFAIP1, NANOS3, SETD6, POLA1, HSP90AA1, BASP1,
SSX5, SBNO1, ASCL1, PRMT8, STK36, PDGFA, YEATS2, ZNF430, MED13, CDK4, IL3, MTA2, KDM3B, MTRF1, ACVRL1, LRIF1, ZBTB18, RBX1, HOXA3, SENP2, POLR3G, FOXR1, RBL1, TXLNG, TAL1,
MAK, DRD2, GPR87, ZNF707, RIOX1, ACTR5, PPP1CA, PRAMEF17, ING5, HMGB2, FMR1, ZNF730, WWC2, PRPF6, MRTFB, ZNF235, ZBTB32, CITED4, AKT1, TRIM28, HMX2, GRB7, RAMP2, KDM5A, ASCC3,
GTF2IRD1, XRCC6, FOXD3, TRAK2, P2RY1, GPR161, ZNF611, SKIL, JMJD6, EOMES, MED13L, ZNF347, ACTL6B, ZNF669, SBNO2, GUF1, GRM5, ZBTB17, SCAP, ZNF155, KCTD13, ZNF22, SIRT5, ZNF101, ZNF639,
TRIB2, SLC39A5, SSX3, ESRRB, AKNA, CTCFL, CDON, ZNF514, TBR1, VLDLR, PIAS1, ATP2B4, NPPC, BCL7A, ZZZ3, E2F1, ZFHX3, C1QBP, PER1, NLK, TADA2A, EIF4A2, GPBP1L1, CDX4, ZNF257,
ZNF585B, PDHB, SH2B1, SAP18, CBX3, KLF7, ERCC2, SIX4, MC1R, ZNF469, WTIP, TBX3, MXD4, EYA3, NOTCH4, ELOC, HNRNPAB, PRKCZ, IHH, CDC42, ATOH7, ZIM3, ZNF532, ARID3B, ZNF692,
PLAC8, SNF8, LZTR1, GLMP, UHRF1, TFAM, TRIM33, SUB1, NFE4, CBX4, WIZ, WWC3, LGR4, RCVRN, CSNK2A1, MAML1, ZNF174, GMNN, ALYREF, STAT5A, SPIB, JADE1, MPV17L2, MUC1, NR1H3,
ASCC1, TERT, MNDA, RLF, ADRB2, PPP1R8, ANKRD33, HOXB4, AZU1, RET, ZSCAN32, CIART, ZNF682, FOXP1, RIDA, ZNF623, NRIP2, ZFP36L1, FOXB1, TEAD2, PDGFC, PRDX5, POU1F1, SOX13, SUPT16H,
LMCD1, RALGAPA1, ZBTB47, MTCL2, MED12L, ZNF586, SS18, ZNF556, WNT10B, ZNF785, DEAF1, ZBED3, DMBX1, UBR2, GALR2, NPAS1, HDAC4, POGK, MAPK10, MACROH2A1, MZF1, MYCBP, SMARCD1, ID3, ANKRD2,
HNF1B, SLC2A4RG, WWP1, ZNF391, TERF2IP, POLR2D, MLX, TADA1, SNCA, HOXD9, ETV3L, MED6, KRABD5, ZBTB9, ZNF543, PRMT7, PRR16, ZNF57, CENPF, RXFP2, ZBTB3, DICER1, POLR2K, PRKDC, PHOX2B,
NCOA5, RFC1, ZNF197, TRIM32, MIER3, ZNF30, ASXL3, TFPT, STAT1, CTIF, MAD2L2, ATR, GDF6, LPCAT1, ZNF563, SYK, MBTPS2, ZFP57, MNAT1, MYBL1, ZNF404, CD3E, ZNF280D, MBD3L1, HOPX,
ZNF578, ZNF587, GPR21, SIX3, KDM2A, POLR2B, ZBTB2, DNTTIP1, EN2, PDK3, BMP6, ANKRD13C, MAPK13, GSX2, SIX5, ZBTB6, ZNF696, SP9, ASCL4, ATXN1L, NEO1, MYNN, GDF5, ZNF74, CALCRL,
CARHSP1, COMMD8, FAM170A, FHL2, ZNF683, SHOX, FSTL3, BCOR, P2RY13, DR1, DRD3, TCEAL4, NKX6-3, RBM8A, ZNF575, ASB1, GLIS2, TNFSF18, TP63, PDE2A, ZNF300, FOXL2, MED14, ACVR1B, MCIDAS,
PDPR, KCTD1, SAMD4B, ZNF605, PIR, PBX1, SOX11, FOXI1, DDX54, HCFC1, UCP1, PRAMEF1, ORC1, SMAD3, TRIB3, WDR77, DDX5, POU4F2, KDM8, GCM1, H1-5, VAX1, ASH1L, PHF2, SNAI1,
PBXIP1, NFKBIB, ZFHX4, SMYD3, ZNF416, EIF4E, SHOX2, DRD5, SETD3, MBD3L4, CD36, BTG1, TOX3, ARFGEF1, ZBTB14, NKX2-6, FCER1A, IRF1, ZNF35, ZNF138, SOX4, ZNF267, BAMBI, NHLH2, SCRT2,
TRIM8, PLIN5, PDE8B, HES1, SHC1, PRDM6, MED26, TCF20, RPS6KA2, DCAF6, SFRP1, SEPSECS, ZNF512, LCORL, RPS5, C3, EHMT1, SCMH1, PRDM4, IRF2BP1, HMOX1, ATF7IP2, DYRK1B, ARHGEF11, EIF3A,
CRTC1, ZNF776, MSC, ARGLU1, MED16, TSC22D1, CCNL2, IL2, PROX2, DVL2, MAFG, FOSL2, NR5A2, ZNF69, BRPF1, NPNT, TTC5, TGIF2LX, RBMX, ELF4, CDC45, NF2, GPS2, UCHL5, GRHL1,
NOCT, PTGIR, CD3D, ZNF761, WNT1, DLD, DHH, SLC27A1, MAMLD1, PPP3R1, ZNF625, ZNF420, ZNF805, VENTX, IL17F, RLIM, FNIP1, COMMD5, HTATIP2, E2F3, STN1, MED19, ZNF862, MYOCD, AFF1,
TOX, METAP1, BMPR2, OVOL3, TGFB1, FGF23, CREB3L1, ZNF276, TBL1Y, UBB, DNTTIP2, FOXC2, HRAS, ICE1, LEP, IRAK3, PRKCQ, POLR2J, ZNF446, TSHZ3, CHD3, STRAP, TLR7, GALR1, MAPK9,
HTR2C, PRDM1, GMCL1, KLF11, ESRRG, PPP1R13L, ELF5, ZNF597, SLA2, CNEP1R1, TBX10, NLRP12, HOXA10, GLIS1, ATAD2B, ZNF837, CHD7, DNAJC17, CD38, DHX33, CDH3, NDUFA13, GTF3A, ZNF274, PTX3,
RB1, SNAPC5, S100A11, NELFCD, FOXA3, BCL11B, SRY, TGFB2, SP4, THRSP, DNMT3L, AKAP12, ZFHX2, SKAP1, FUBP1, MAGOH, CEBPZ, BCAS3, RSF1, TNKS2, NR1H4, TBX6, LDB1, CNOT6L, IKZF2,
ZNF672, HMGB4, TFAP2D, CNOT3, SERTAD2, LBX2, S100A1, PTHLH, ZIM2, CDKN1C, GUCA1C, ZNF550, WRNIP1, ATMIN, ASCL2, ZSCAN30, ZNF599, CEBPG, LIMD1, MGA, TBX4, OSR2, RPRD1B, ZNF182, ZNF624,
TBX20, SP6, ETV5, JUN, PIAS2, IGHMBP2, ZKSCAN8, GPLD1, PRKN, MYPOP, ZNF688, DYNLL1, TIAL1, EPHA5, AGO3, POLR2G, ZNF490, PLRG1, PADI2, IFNG, SUFU, GLRX2, ZSCAN26, PRAMEF15, MLXIP,
FBXO5, IFNA2, GLI1, CBX5, KMT2A, E2F2, CDK2, RARA, FLCN, MXD1, NCOA7, INSM2, IGF2BP2, MCRS1, BCL10, KAT6A, IGF1R, IL4, BAHD1, POU2F1, ZNF212, RFX7, PLA2G10, ZNF280C, SAMD4A,
RAD17, ZNF557, USP3, COPS5, MTA3, TNFRSF1A, USF1, SMC1A, FLII, NELFE, PRDM13, PABPC1, PRR13, KLHL25, PTGIS, NSD1, ZNF318, HELLS, PLAGL1, IRF4, HOXD13, ZNF189, LHX2, PPP1R12A, NFYA,
NHLH1, REST, UBE2I, CDCA7, GTF2H4, CAPRIN2, ZNF695, HOXB3, TCF12, EIF4E2, DPPA4, NFYC, SVIP, LMO2, STAG2, ZNF440, DOT1L, OTUD7B, ZIC5, HES6, CSRNP3, BBX, C1D, MRE11, USP51,
CHD4, ZNF496, GNG7, MAFB, TLR9, HOXA7, SSBP2, FOXA2, GTF2B, EMX2, HOXB2, EBI3, USF2, ZNF324, TYRP1, PSMC5, TEAD3, EGR4, MED7, RAP2C, ATN1, ARID3A, BMP7, EHF, BRCA2,
GLO1, JAZF1, HIVEP1, MESP2, RNF20, ITGB2, SIX6, TRIM38, ARID4A, SERPINA12, POT1, SERPINB7, MAF, BMAL1, GJA1, ZKSCAN7, MYDGF, SOX30, IL10, NEUROD4, CDH13, TRIAP1, DLX3, CBL, HIPK1,
HDAC6, BMPR1A, NR3C1, ZNF574, PPP2R1A, TRAF5, ELP1, TAF1B, ARNT, PRKD1, SMARCC1, TGFB3, CREB3L3, TRIM15, MIF4GD, TRNP1, ETS2, TLE5, FEZF1, ZNF343, KDM4E, DNMT1, E2F5, ZBTB10, SMAD2,
ERBB4, PAXIP1, IRAK2, MACC1, FER, ZNF280A, TYMS, PDHA1, SMARCD2, DLX4, CRH, DPRX, SGK1, TACO1, TFCP2L1, ARID4B, TFIP11, ZNF518A, IL33, GTF2A1L, C1QTNF3, CARD11, SLC24A5, DPF2, AGER,
HNRNPUL1, RUNX2, LHX1, ELP3, BMP10, ZNF26, CIB1, AREG, HLF, RPS3, MAFF, GBX2, RFXAP, CCDC85B, HDAC7, AGO1, CREB3L4, EPC1, BRCA1, EIF4EBP3, ZNF479, HDAC1, PPIE, FOXI2, THAP11,
CNPY2, ID2, ZNF322, PSMC3, FZD7, HES4, ZNF415, UPF3B, SETD2, EIF3D, ELOB, MAML3, TOPORS, ZIC1, TCF4, TEF, GATAD2A, HNRNPA2B1, ZNF534, AKT2, PBX4, DBP, ZNF112, CNBP, GAPDH,
ZNF671, EEF1A1, BMP8B, ACOD1, VIPAS39, FOXD4L4, ZNF264, CHTOP, CA9, TRIM24, GNAL, LPXN, BLM, SLC25A33, PBRM1, CASZ1, GTF2E2, DAP, ATRX, TRIM21, GAS7, PAX5, ZBTB26, OVOL2, OGA,
CACTIN, SMARCA5, TESC, MAGEA1, EIF4E1B, BLZF1, MOV10, SERPINF2, TCEAL3, ZNF503, NKRF, THRA, WWC1, ZNF468, CD86, TRIM25, EPC2, ZNF320, MACROH2A2, CREBBP, LMO4, CHRM3, SMARCA4, CHURC1-FNTB, IFNAR2,
CXXC1, VGLL3, NR2F6, MRAP, TXK, FOXG1, WAPL, DKK1, NAB2, ZNF226, TLE4, TENM1, FBP1, TCERG1, PTF1A, ATXN1, GZF1, KRABD1, PTH1R, FABP4, TSC2, ZNF414, ZFP41, BAZ2B, BRF1,
PRKCI, GREM1, GAL, MECP2, EIF2AK4, CAPN3, GTF2A2, ZNF570, HRH2, NCBP2, PER2, TCF7L2, EID1, ZNF500, VPS72, UIMC1, ZNF569, EFEMP1, ACSL6, CBX2, PCBD2, GCN1, BARX2, PPID, ZNF592,
PRAMEF2, PHF21A, DPPA2, LMO3, NOBOX, CIPC, MISO1, EIF5B, ZNF324B, NANOG, TRAF2, LCOR, TRIM27, TRRAP, PRMT1, ZNF48, TLR5, BRMS1, BUD23, NR1I3, CHD8, RFX3, PIAS3, LILRB1, ZBTB8B,
ZFP90, NOS3, PLK3, RAI1, TRAF1, HNF4G, YAF2, NACC1, CENPK, TFB2M, ATXN7L3, ZNF20, NAA15, CDC7, SFRP2, SNIP1, CREBRF, IGF2BP1, MTF1, RGMB, SP5, PURA, SLC40A1, RB1CC1, CCL21,
SAP25, AHRR, NKX6-1, AICDA, PINK1, ADRA2A, TCEA1, PGBD1, HMBOX1, EID3, OGG1, PFDN1, ZNF254, EPRS1, TRNAU1AP, PDX1, ATXN3, IRAK1BP1, TIA1, IRS2, IKBKG, PIK3R2, TAF9, EFNA1, ZNF665,
CAPN15, MRAP2, SSBP3, FGFR2, MBD3, TAF15, NFIA, ZNF681, MAPRE3, IFNA10, IL31RA, HRH3, ATOH1, PDP1, GREM2, RBPJ, EMX1, ZNF239, RUNX3, ELL2, MIER2, PHF11, NECAB3, PRAMEF6, MID2,
ZNF558, ZNF845, ZNF878, SMAD5, ACTR8, DDX3X, HOXD10, ZNF674, DLAT, MLLT10, ZNF37A, ZNF180, GHRH, VAV1, TAF3, ATF7IP, MAMSTR, IFNA17, TLX3, MSGN1, INO80C, DAXX, L3MBTL3, SAFB, TNFRSF13C,
RUNX1T1, PHB2, LDLR, ATP1B4, PRAME, ELF3, ERG, APP, MYH6, ARID1B, SMAD6, ZNF202, MTF2, KDM4A, EIF2AK3, ZNF100, BTRC, ZNF470, TOB1, CAMK2D, COMMD10, CELF1, FOXH1, ZIK1, ZNF713,
FOXO3, CEBPB, HDGFL1, ZNF584, ZNF492, RNF25, PTPN2, CAMK2A, LARP1, FSHR, NUPR1, ADORA3, RNF31, BUD31, SOX7, ZFP30, KDM5C, IMPACT, CHEK2, CCN2, ZBTB46, PNN, RBM15, ZNF583, AGT

Gene set: regulation of biosynthetic process
Any process that modulates the frequency, rate or extent of the chemical reactions and pathways resulting in the formation of substances. (Gene Ontology, GO_0009889)
Link: http://amigo.geneontology.org/amigo/term/GO:0009889
